GO term: transcytosis
Species: Mus musculus
Database: Gene Ontology annotations
Description: The directed movement of endocytosed material through the cell and its exocytosis from the plasma membrane at the opposite side.
Identifier: GO:0045056
Parent terms: is a vesicle-mediated transport; is a multicellular organismal process
Child terms with annotated genes: antigen transcytosis by M cells in mucosal-associated lymphoid tissue (1); immunoglobulin transcytosis in epithelial cells (4); amyloid-beta clearance by transcytosis (7)
Aspect: biological process
Evidence codes: IBA biological aspect of ancestor; IDA direct assay; IEA electronic annotation; IGI genetic interaction; IMP mutant phenotype; ISO sequence orthology; ISS sequence or structural similarity

Genes annotated directly (7):
- Mfsd2a (MFSD2 lysolipid transporter A, lysophospholipid): involved in, IMP PMID:24828040
- Fshr (follicle stimulating hormone receptor): involved in, ISO; IEA
- Rab17 (RAB17, member RAS oncogene family): involved in, IMP PMID:9490718
- Gpihbp1 (GPI-anchored HDL-binding protein 1): involved in, IDA PMID:20620994
- Vps35 (VPS35 retromer complex component): involved in, ISS; IEA; ISO
- Ager (advanced glycosylation end product-specific receptor): involved in, IMP (occurs in cerebral cortex; has input UniProtKB:P05067-PRO_0000000093; occurs in endothelium of capillary; occurs in cerebral cortex; has input UniProtKB:P05067-PRO_0000000092) PMID:12808450; IGI with UniProtKB:P05067-PRO_0000000092, UniProtKB:P05067-PRO_0000000093 (has input App; occurs in endothelium of capillary; occurs in brain; has start location lumen of blood vessel; has end location parenchyma of central nervous system) PMID:22406537
- Uso1 (USO1 vesicle docking factor): involved in, IBA; ISO

Genes annotated directly: involved in, ISO (5):
- Lrp2 (low density lipoprotein receptor-related protein 2)
- Ptafr (platelet-activating factor receptor)
- Tg (thyroglobulin)
- Igf1r (insulin-like growth factor I receptor)
- Src (src proto-oncogene, non-receptor tyrosine kinase)

Further genes annotated to more specific terms (11):
Cd300lg Cltc Fcmr Gp2 Lrp1 Lrpap1 Picalm Pigr Rab11a Rab11b Rab5a
